Curated Gene Ontology annotations of one organism
Evidence codes: EXP inferred from experiment; IDA direct assay; IPI physical interaction; ISS sequence or structural similarity

canonical glycolysis (biological process, GO:0061621)
- ECU05_0650 (Glucose-6-phosphate isomerase): involved in, ISS

cytoplasmic translational initiation (biological process, GO:0002183)
- ECU01_0700 (Eukaryotic translation initiation factor 2 subunit gamma): involved in, ISS PMID:31836389

deoxyribonucleotide biosynthetic process (biological process, GO:0009263)
- ECU10_0920 (Ribonucleoside-diphosphate reductase large chain): involved in, ISS

glucose 6-phosphate metabolic process (biological process, GO:0051156)
- ECU05_0650: involved in, ISS

iron-sulfur cluster assembly (biological process, GO:0016226)
- NAR1 (Cytosolic Fe-S cluster assembly factor NAR1): involved in, ISS

mitotic sister chromatid biorientation (biological process, GO:1990758)
- NDC80 (Probable kinetochore protein NDC80): involved in, ISS

protein histidyl modification to diphthamide (biological process, GO:0017183)
- DPH3 (Diphthamide biosynthesis protein 3): involved in, ISS
- DPH1 (2-(3-amino-3-carboxypropyl)histidine synthase subunit 1): involved in, ISS

tRNA wobble base 5-methoxycarbonylmethyl-2-thiouridinylation (biological process, GO:0002926)
- DPH3: involved in, ISS

2-(3-amino-3-carboxypropyl)histidine synthase complex (cellular component, GO:0120513)
- DPH1: part of, ISS

Ndc80 complex (cellular component, GO:0031262)
- NDC80: part of, ISS
- NUF2 (Probable kinetochore protein NUF2): part of, ISS

chromosome (cellular component, GO:0005694)
- MRE11 (Double-strand break repair protein MRE11): located in, ISS
- RAD50 (DNA repair protein RAD50): located in, ISS

cytoplasm (cellular component, GO:0005737)
- ECU02_0310 (Zinc finger C2H2 protein ECU02_0310): located in, ISS
- EFT1 (Elongation factor 2): located in, ISS
- RIO1 (Probable serine/threonine-protein kinase RIO1 homolog): located in, ISS
- TPS1 (Alpha,alpha-trehalose-phosphate synthase [UDP-forming]): located in, ISS
- SWP3 (Spore wall protein 3): located in, EXP PMID:16368977
- ECU06_0650 (Adenylate kinase): located in, EXP PMID:16691553
- RPL11 (Large ribosomal subunit protein uL5): located in, ISS
- DRE2 (Fe-S cluster assembly protein DRE2): located in, ISS
- DPH1: located in, ISS
- BUD32 (EKC/KEOPS complex subunit BUD32): located in, ISS

endoplasmic reticulum (cellular component, GO:0005783)
- CDC48 (AAA family ATPase involved in ubiquitin-mediated protein degradation CDC48): located in, ISS

eukaryotic translation initiation factor 2 complex (cellular component, GO:0005850)
- ECU01_0700: part of, ISS; part of, ISS PMID:31836389

membrane (cellular component, GO:0016020)
- SWP3: located in, EXP PMID:16368977; located in, EXP PMID:16368098

mitochondrial intermembrane space (cellular component, GO:0005758)
- DRE2: located in, ISS

nucleus (cellular component, GO:0005634)
- ECU02_0310: located in, ISS
- CDC28 (Cyclin-dependent kinase 1): located in, ISS
- CDC48: located in, ISS
- RPL11: located in, ISS
- NFS1 (Cysteine desulfurase): located in, ISS
- MRE11: located in, ISS
- BUD32: located in, ISS
- HSF (Heat shock transcription factor): located in, ISS
- SSL2 (General transcription and DNA repair factor IIH helicase/translocase subunit XPB): located in, ISS
- RAD50: located in, ISS
- RPB1 (DNA-directed RNA polymerase II subunit RPB1): located in, ISS

polar tube (cellular component, GO:0044099)
- PTP1 (Polar tube protein 1): part of, IDA PMID:20308291
- PTP3 (Polar tube protein 3): part of, IDA PMID:20308291
- PTP2 (Polar tube protein 2): part of, IDA PMID:20308291

proteasome core complex, alpha-subunit complex (cellular component, GO:0019773)
- PRE10 (Probable proteasome subunit alpha type-7): part of, ISS
- PUP2 (Probable proteasome subunit alpha type-5): part of, ISS
- PRE9 (Probable proteasome subunit alpha type-3): part of, ISS
- PRE5 (Probable proteasome subunit alpha type-6): part of, ISS

proteasome core complex, beta-subunit complex (cellular component, GO:0019774)
- PRE7 (Probable proteasome subunit beta type-6): part of, ISS
- PRE1 (Probable proteasome subunit beta type-4): part of, ISS
- PRE3 (Probable proteasome subunit beta type-1): part of, ISS
- PRE4 (Probable proteasome subunit beta type-7): part of, ISS
- PUP1 (Probable proteasome subunit beta type-2): part of, ISS

spore wall (cellular component, GO:0031160)
- SWP3: part of, IDA PMID:16368098; located in, EXP PMID:16368977
- EnP1 (Spore wall and anchoring disk complex protein EnP1): part of, IDA PMID:17557882; located in, EXP PMID:16368098; located in, EXP PMID:16469199

vacuolar membrane (cellular component, GO:0005774)
- VMA2 (V-type proton ATPase subunit B): located in, ISS
- VMA1 (V-type proton ATPase catalytic subunit A): located in, ISS

vacuolar proton-transporting V-type ATPase, V1 domain (cellular component, GO:0000221)
- VMA2: part of, ISS
- VMA1: part of, ISS

2-(3-amino-3-carboxypropyl)histidine synthase activity (molecular function, GO:0090560)
- DPH1: enables, ISS; contributes to, ISS

3'-5' DNA helicase activity (molecular function, GO:0043138)
- SSL2: enables, ISS

4 iron, 4 sulfur cluster binding (molecular function, GO:0051539)
- DPH1: enables, ISS

AMP kinase activity (molecular function, GO:0004017)
- ECU06_0650: enables, ISS

ATP hydrolysis activity (molecular function, GO:0016887)
- CDC48: enables, ISS
- RRP3 (ATP-dependent rRNA helicase RRP3): enables, ISS
- ECU01_0460 (Actin): enables, ISS
- SSL2: enables, ISS
- RAD50: enables, ISS
- SPB4 (ATP-dependent rRNA helicase SPB4): enables, ISS

ATP:ATP adenylyltransferase activity (molecular function, GO:0141192)
- ECU10_1790 (Glycine--tRNA ligase): enables, ISS

D-ribulose-phosphate 3-epimerase activity (molecular function, GO:0004750)
- RPE1 (Ribulose-phosphate 3-epimerase): enables, ISS

DNA endonuclease activity (molecular function, GO:0004520)
- SPO11 (Probable meiosis-specific protein SPO11 homolog): enables, ISS

GTPase activity (molecular function, GO:0003924)
- ECU01_0700: enables, ISS
- EFT1: enables, ISS
- TUB1 (Tubulin alpha chain): enables, ISS

alpha,alpha-trehalose-phosphate synthase (UDP-forming) activity (molecular function, GO:0003825)
- TPS1: enables, ISS

cysteine desulfurase activity (molecular function, GO:0031071)
- NFS1: enables, ISS

dUTP diphosphatase activity (molecular function, GO:0004170)
- DUT1 (Deoxyuridine 5'-triphosphate nucleotidohydrolase): enables, ISS

ferrous iron binding (molecular function, GO:0008198)
- DPH3: enables, ISS

glucose-6-phosphate 1-epimerase activity (molecular function, GO:0047938)
- ECU05_0650: enables, ISS

glucose-6-phosphate dehydrogenase activity (molecular function, GO:0004345)
- ZWF1 (Glucose-6-phosphate 1-dehydrogenase): enables, ISS

glucose-6-phosphate isomerase activity (molecular function, GO:0004347)
- ECU05_0650: enables, ISS

glutamine-tRNA ligase activity (molecular function, GO:0004819)
- ECU10_1460 (Probable glutamine--tRNA ligase): enables, ISS

glycine hydroxymethyltransferase activity (molecular function, GO:0004372)
- SHMT-1 (Serine hydroxymethyltransferase, cytosolic): enables, ISS

glycine-tRNA ligase activity (molecular function, GO:0004820)
- ECU10_1790: enables, ISS

hydrolase activity (molecular function, GO:0016787)
- ECU11_0510 (Polysaccharide deacetylase domain-containing protein ECU11_0510): NOT enables, IDA PMID:19472335

identical protein binding (molecular function, GO:0042802)
- ECU03_1530 (Similarity to HELICASE MOT1): enables, IPI with UniProtKB:Q8SVZ5 PMID:21734658
- ECU04_1440 (TRANSCRIPTION INITIATION FACTOR TFIID (TFIID-1)): enables, IPI with UniProtKB:Q8ST28 PMID:21734658

iron chaperone activity (molecular function, GO:0034986)
- DPH3: enables, ISS

iron-sulfur cluster binding (molecular function, GO:0051536)
- NAR1: enables, ISS

magnesium ion binding (molecular function, GO:0000287)
- ECU07_1660 (Probable phenylalanine--tRNA ligase alpha subunit): enables, ISS
- ECU04_0900 (Probable phenylalanine--tRNA ligase beta subunit): enables, ISS

methionyl-initiator methionine tRNA binding (molecular function, GO:1990856)
- ECU01_0700: enables, ISS

microtubule binding (molecular function, GO:0008017)
- NDC80: enables, ISS
- NUF2: enables, ISS

phosphoacetylglucosamine mutase activity (molecular function, GO:0004610)
- PCM1 (Probable phosphoacetylglucosamine mutase): enables, ISS

protein binding (molecular function, GO:0005515)
- ECU08_0440 (TFIIS N-terminal domain-containing protein): enables, IPI with UniProtKB:Q8SRG7 PMID:21057455
- ECU03_1530: enables, IPI with UniProtKB:Q8ST28 PMID:21734658
- ECU07_1690 (Spt6 SH2 domain-containing protein): enables, IPI with UniProtKB:Q8SUS7 PMID:21057455
- ECU04_1440: enables, IPI with UniProtKB:Q8SVZ5 PMID:21734658

protein dimerization activity (molecular function, GO:0046983)
- ECU10_1790: enables, ISS

protein serine kinase activity (molecular function, GO:0106310)
- CDC28: enables, ISS
- MPS1 (Serine/threonine-protein kinase MPS1): enables, ISS
- BUD32: enables, ISS
- CKA1 (Probable casein kinase II subunit alpha homolog): enables, ISS

racemase and epimerase activity, acting on carbohydrates and derivatives (molecular function, GO:0016857)
- ECU05_0650: enables, ISS

ribonucleoside-diphosphate reductase activity, thioredoxin disulfide as acceptor (molecular function, GO:0004748)
- ECU10_0920: enables, ISS

thioredoxin-dependent peroxiredoxin activity (molecular function, GO:0140824)
- ECU03_1190 (Putative thioredoxin peroxidase): enables, ISS

Organism: Encephalitozoon cuniculi GB-M1
